Transcription factor: ZNF727 (zinc finger protein 727)
Species: Homo sapiens
Database: ChEA3 tissue library, brain
Content: genes co-expressed with the factor in samples of this tissue

Co-expressed genes (300):
GABRA4, SYT16, EML2, DGKB, ATP8A1, LRP1B, RYR2, ZNF483, NALCN, SLC8A1, GRM5, GUCY1A2, SLC1A2, LRRC7, NRSN1, AKAP11, RPL39P29, RIMBP3, DGKI, ACVR1C, ARHGAP20, AKAP5, GRIA2, KCNA4, SPTBN1,
BTBD8, FRRS1L, ZNF831, RIMS1, SCN2A, SYNE1, ARAP2, MAP3K5, HTR4, ATP2B1, GAD2, CACNA1E, FRMPD4, TMOD2, EPHA6, FAT3, GABRG1, PEG3, ST8SIA3, MAP2, ATP13A4, REPS2, PSD3, MYO5A, MAPK9,
KCNAB1, SLC9A7, MYCBP2, ATRNL1, HERC1, ARPP19, DLG2, DMXL2, GXYLT1P3, ARPP21, PLPPR4, ANK2, GPC5, AKT3, ADGRB3, MCTP1, CACNB4, TMSB4XP6, CSRNP3, SLC4A10, DOCK4, LRRK2, DST, STXBP5, KCTD16,
SLC7A14, LONRF2, ANO3, CLIP4, ARHGEF12, CDKL5, RANBP3L, CALM1, SPARCL1, BLTP1, STXBP5L, PDE7B, GABRA2, C4orf50, CNTN1, PRKCB, KCNMA1, SGIP1, VPS13C, GRIN2B, RP11-667F9.1, SCN8A, PPP4R4, CHL1, GDA,
DRD1, LMBRD2, RAPGEF4, EXOC6B, GABRB1, PCDH9, UBR3, MRTFB, CSMD3, RGS7BP, HIVEP2, SHC3, AC090625.1, PPP3CA, SORL1, LMO3, FAM169A, ZDHHC23, AK5, NEGR1, DGKH, OGFRL1, SAMD12, SYNPR, VPS13D,
PEX5L, JAKMIP1, KCNQ5, RAB3C, CAMK4, GABRB2, RAPGEF5, KCNN2, SLC2A13, LPGAT1, PRKACB, ETNPPL, GRIN2A, NRXN1, PTPN11, MAN1A2, PURA, WDFY3, NSFP1, PLCB1, GPR61, HOMER1, ERBB4, CNKSR2, NR3C2,
ITPR1, ANKRD36BP2, ARFGEF3, ERICH3, MBNL2, PJA2, GLS, HTR2C, KL, ATP8B4, PREPL, PDP1, OPA1, MAPK1, AC000041.8, GPR101, KCTD4, TRHDE, RAB27B, SPOCK3, DOCK9, SCN1A, CTB-127M13.1, UNC80, UNC13C,
AQP4, CLSTN2, CREG2, TNIK, TMTC1, KCNH1, GPR179, ATXN1, CYLD, FRY, DOK6, RP11-1J11.1, DNAJB14, CADM2, NDUFS1, GPR149, PRKAR1A, MYO9A, ZDBF2, FUT9, PREX2, KRT222, WDR17, SLC24A2, SMG1P1,
ADGRL3, TULP4, PIK3R1, SMARCA2, EPS15, KCNG3, WI2-1896O14.1, SORBS1, UHMK1, GABRA5, PAK3, ADAM22, TAOK1, CACNA2D3, TNR, TTN, TMEM132B, NBEA, CDYL2, NECAB1, ARHGEF9, SV2B, AJAP1, LMO7, RPL13AP5,
CLASP2, PPP1R9A, ECPAS, CTNNA2, LRRTM2, SECISBP2L, ARHGAP5, RGS7, DNM3, CHIC1, WDR74, RALGAPA1, GXYLT1P4, TTLL7, GPR52, DIO2, RASGRF2, GPR88, PLCL1, GLUD1, KIF5C, PDE4DIP, AC098826.5, GPRASP1, STRN,
R3HDM2P1, ANK3, RIMS2, GPR75, RYR3, KCNS2, AC152010.1, MACF1, IPCEF1, LYST, ROCK2, RGS8, TLN2, GUCY1B1, CDK17, GPR158, PTPRT, SLK, SERINC1, RP11-556G22.1, OTOGL, KIAA1549L, DMXL1, NETO1, GRIA3,
KCNC2, CACNA2D1, THRB, ZFYVE9, LNX1, SGTB, HLF, LNPEP, AMY2B, KCNA2, MTMR7, ATP9A, NTRK2, FBXW7, NAPB, MGAT4A, MEF2C, PPFIA2, DRD3, HIPK3, BRAF, VPS13A, GPD2, RP11-166N6.1, CCDC7
